# secondary piRNA processing

Organism: Danio rerio
Source: Gene Ontology annotations
Aspect: biological process
Evidence codes: ISS sequence or structural similarity

A process leading to the generation of a functional secondary piRNA, involving a self-perpetuating piRNA loop, often called the ping-pong cycle, in which piRNAs are amplified by pairing with complementary transcripts (for example the transposable element mRNA target). In Drosophila, the processing involves the piwi proteins aubergine and Argonaute 3 and in mice, the piwi proteins Piwil2 and Piwil4.

Genes annotated directly (1):
- piwil2 (piwi-like RNA-mediated gene silencing 2): involved in, ISS

Identifier: GO:0140965
Synonyms: ping-pong derived piRNA; secondary piRNA biogenesis; secondary PIWI-associated RNA processing
Parent terms: is a piRNA processing
